Organism: Homo sapiens
Source: Harmonizome dataset HMDB Metabolites of Enzymes
Set type: metabolite
Association: protein-metabolite associations by manual literature curation
Measurement: association by literature curation

Genes (39):
- PIGL (phosphatidylinositol glycan anchor biosynthesis class L)
- NPC2 (NPC intracellular cholesterol transporter 2)
- PIGV (phosphatidylinositol glycan anchor biosynthesis class V)
- LBP (lipopolysaccharide binding protein)
- CPTP (ceramide-1-phosphate transfer protein)
- PLEKHA8P1 (pleckstrin homology domain containing A8 pseudogene 1)
- PIGP (phosphatidylinositol glycan anchor biosynthesis class P)
- PIGG (phosphatidylinositol glycan anchor biosynthesis class G (EMM blood group))
- PIGO (phosphatidylinositol glycan anchor biosynthesis class O)
- PIGA (phosphatidylinositol glycan anchor biosynthesis class A)
- GBGT1 (globoside alpha-1,3-N-acetylgalactosaminyltransferase 1 (FORS blood group))
- PLEKHA8 (pleckstrin homology domain containing A8)
- PIGB (phosphatidylinositol glycan anchor biosynthesis class B)
- PIGM (phosphatidylinositol glycan anchor biosynthesis class M)
- CD1D (CD1d molecule)
- PIGC (phosphatidylinositol glycan anchor biosynthesis class C)
- PIGY (phosphatidylinositol glycan anchor biosynthesis class Y)
- PIGF (phosphatidylinositol glycan anchor biosynthesis class F)
- CD1E (CD1e molecule)
- PIGZ (phosphatidylinositol glycan anchor biosynthesis class Z (Gwada blood group))
- B3GNT5 (UDP-GlcNAc:betaGal beta-1,3-N-acetylglucosaminyltransferase 5)
- CD1B (CD1b molecule)
- GLTPD2 (glycolipid transfer protein domain containing 2)
- PIGS (phosphatidylinositol glycan anchor biosynthesis class S)
- PIGQ (phosphatidylinositol glycan anchor biosynthesis class Q)
- B3GALT5 (beta-1,3-galactosyltransferase 5)
- PIGX (phosphatidylinositol glycan anchor biosynthesis class X)
- GM2A (ganglioside GM2 activator)
- PIGK (phosphatidylinositol glycan anchor biosynthesis class K)
- PIGN (phosphatidylinositol glycan anchor biosynthesis class N)
- GLTP (glycolipid transfer protein)
- PIGT (phosphatidylinositol glycan anchor biosynthesis class T)
- GBA2 (glucosylceramidase beta 2)
- CD1C (CD1c molecule)
- PIGU (phosphatidylinositol glycan anchor biosynthesis class U)
- PIGH (phosphatidylinositol glycan anchor biosynthesis class H)
- CD1A (CD1a molecule)
- GPAA1 (glycosylphosphatidylinositol anchor attachment 1)
- PIGW (phosphatidylinositol glycan anchor biosynthesis class W)

Set: Ganglioside GD3 (d18:1/23:0)
Link: http://www.hmdb.ca/metabolites/HMDB11874
